Organism: Homo sapiens
Source: Harmonizome dataset GO Biological Process Annotations 2015
Set type: biological process

Genes (9):
- ALAD (aminolevulinate dehydratase)
- ALAS1 (5'-aminolevulinate synthase 1)
- ALAS2 (5'-aminolevulinate synthase 2)
- CPOX (coproporphyrinogen oxidase)
- HMBS (hydroxymethylbilane synthase)
- IREB2 (iron responsive element binding protein 2)
- PPOX (protoporphyrinogen oxidase)
- UROD (uroporphyrinogen decarboxylase)
- UROS (uroporphyrinogen III synthase)

Gene list: protoporphyrinogen ix biosynthetic process
The chemical reactions and pathways resulting in the formation of protoporphyrinogen IX. (Gene Ontology, GO_0006782)
Link: http://amigo.geneontology.org/amigo/term/GO:0006782
